Organism: Sus scrofa
Source: Gene Ontology annotations
Aspect: biological process
Evidence codes: IEA electronic annotation

Genes annotated directly (1):
- SPAAR (small regulatory polypeptide of amino acid response): involved in, IEA

Further genes annotated to more specific terms (5):
- PPARD (peroxisome proliferator activated receptor delta)
- MYOD1 (myogenic differentiation 1)
- ABHD17A (abhydrolase domain containing 17A, depalmitoylase)
- MYOZ1 (myozenin 1)
- CAPN3 (calpain 3)

GO term: regulation of skeletal muscle tissue regeneration
Any process that modulates the frequency, rate or extent of skeletal muscle.
Identifier: GO:0043416
Parent terms: is a regulation of response to external stimulus; is a regulation of developmental growth; is a regulation of multicellular organismal development
Regulates: regulates skeletal muscle tissue regeneration
Child terms with annotated genes: regulation of satellite cell activation involved in skeletal muscle regeneration (1); positive regulation of skeletal muscle tissue regeneration (3); negative regulation of skeletal muscle tissue regeneration (2)
